LY 294002 TTD 00009057
Homo sapiens, Enrichr library DSigDB

Set type: genes related to a drug: targets, kinase assay hits, perturbation signatures and literature links
Resource: http://tanlab.ucdenver.edu/DSigDB/DSigDBv1.0/

Genes (29):
CBX1 MAPK12 SGK1 CYP1A2 STK33 CHEK1 AKT3 PRKDC RPS6KB1 NFKB1 PIK3CD GSK3B PRKCA PIK3CG MAPK1 AKT1 NFE2L2 PLK1 CYP2D6 MAPK11 LCK ROCK1 PIM1 AKT2 TDP1
MAPK8 PIK3CB MTOR MAPK14
